# MP_ABNORMAL_T_CELL_DIFFERENTIATION

Organism: Mus musculus
Source: MSigDB 2026.2.Mm, Mammalian Phenotype Ontology

atypical production of or inability to produce mature T cells, and/or accumulation of T cell precursors

Members (291):
Mir155 Ctse Ptpn9 Irak3 Tnfrsf11a Ccr9 Ctla4 E2f2 Grap2 Syk Arhgap45 Pole3 Maml1 E2f1 Rag2 Slc39a3 Itgb2 St14 Trp53bp1 Ptpn6 Kitl Pknox1 Il6 Nhej1 Il2
Cd8a Vav1 Itpkb Stat2 Tcf7 Cadm1 Col10a1 Agtpbp1 Phf20 Itk Ifngr2 Lyl1 Bcl2l11 Icosl Copa Slc1a5 Sgpl1 Tespa1 Il7r 1700016L21Rik Tsc22d3 Mtor Zfp335 Zeb1 Traf3ip3
Msi2 Hivep3 Sash3 Lrfn2 Bhlhe41 Mmp19 Snrnp40 Nudcd3 Il2rg Traf3 Pnp Il5ra Cyld Il17ra Gpr15 Il4 Ccr6 Clec4n Tslp Bmi1 Mapk8 Rnf8 Prkcq Zfp35 Cacnb4
Gadd45b Inpp5d Pla2g6 Parl Nfkbia Batf Hax1 Snai2 Tdp2 Atm Nfatc1 Cd83 Ewsr1 Tyk2 Arid5b Sla Il21 Fasl Il23r Themis Il27 Prkch Tpp2 Tbata Trbv13-2
Mapk9 Runx3 Ciita Xrcc5 Cd247 Ctsd Rsad2 Cdk6 Immp2l Bcl11b Nlk Sit1 Dock2 Cyrib Cbfb Ptpn2 Pole4 Tnfsf12 Rag1 Il2rb Nckap1l Cdkn2a Il13 Tcf4 Ppp3cb
Tox2 Myc Mcl1 Pdia6 Kit Skint1 Fos Dnajc11 Sh2b3 Tcf12 Rhoh Zbtb1 Lmbr1l Nfkbie Hnrnpll Bcl11a Marchf1 H2-DMa Ccl21a Bad Gpr174 Myb Jak1 Rel C3ar1
Cish Zap70 Carm1 Twsg1 Mapk14 Ncor1 Pgap3 Icos Cd1d1 Ikzf1 Stat4 Id3 Malt1 Lig4 Irf4 Aff1 Ackr4 Ncaph2 Htra2 Cd79a Xrcc6 Elk4 Dock8 Lat Tbx21
Card11 Notch1 Dclre1c Jak3 Ptcra Fyn Ccnd3 Rasgrp1 Rad50 Gadd45g Pcsk1 Sema4a Ikbkb Mcm4 Cd274 Plpp6 Lama2 Ets1 Traf2 Satb1 Ptger1 Cux1 Gfi1 Zbtb7b Cd59a
Tnfsf10 Cbl Ctsl Stat6 Stk17b Prkdc Tox Kat6a Mdm2 Dck Jag2 Fas Cd5 Dnmt3b Kmt2e Tnfrsf25 Lck Tcf3 Socs1 Runx1 Il6st Gimap5 Bcl10 Was H2-Ab1
Sirt6 Stat5b Unc93b1 Gt(ROSA)26Sor Map4k3 Ptprc Hells Spi1 Psmb11 Tfap4 Flt3l Psme3 Il15 Tet2 Stk4 Ptpn22 Irf1 Bcl2 Tap1 Dsg3 Pgm3 Asxl1 Kdelr1 Nfkb2 Arl4d
Ruvbl2 Tle4 Bhlhe40 Cd7 Nod2 Rpl22 Polg Lrrc8a Stat1 Klf13 Rnf168 Smad3 Rftn1 Gata3 Pik3cg Ccnb2 Foxn1 Cbx2 Esr1 Asah1 E2f4 Pax1 Cd8b1 Rorc Cxcr4
Cd3g Fbxo7 Cd5l Cd40lg Cd3d Tnfsf11 Elf4 Cd4 Lcp2 Havcr1 Rela Cd3e Il21r Foxp3 Cd74 Rc3h1

Exact source: MP:0002145
